Set: LINC02281
Species: Homo sapiens
Database: Enrichr library lncHUB lncRNA Co-Expression
Set type: genes whose expression correlates most with the named gene across public RNA-seq samples
Resource: https://amp.pharm.mssm.edu/lnchub/

Genes (100):
PNMA8C, SERP2, PAX1, PTPN5, BSN, CAMKV, TMEM271, SCN4B, APBB1, SLC4A10, GP1BB, SNAP25, ELMOD1, SCN2A, PDZD4, GABRA4, GPM6A, NRXN1, SLC35G4, SNAP91, PHF24, SLC6A1, CREG2, SLC13A4, CNTFR,
PPP2R2B, CYLC2, IGDCC3, SLC12A5, CELF5, RTN1, OTUD7A, PCDHGA3, DNAJC6, SLC7A10, CHRM4, PNMA8A, OPCML, PRKAR1B, GRIN1, LGI1, SYN2, ADGRB3, SEPTIN5, SLC1A2, PCDHGA12, SV2A, HTR2C, TMEM151B, YPEL1,
GABRA5, PNMA8B, SNN, TMOD2, RGS7BP, MYT1L, TBATA, SYT16, DNAJC18, PSMB11, MAP1A, BEND5, FAM131B, TMEM225, NRSN1, KCNC1, SULT4A1, FRMPD4, PITHD1, IQSEC3, TAFA1, KLC1, KCNA2, C4orf50, DLG4,
PLTP, SNCB, TAAR5, FOXN1, STX1B, CACNG8, APBA2, PTCRA, NEURL2, FOXG1, C5orf47, NCDN, ATP6V1G2, CYP46A1, PCDHGC5, OR4K2, ERC2, ARPP21, HTR2A, SPATA3, SYT11, SCN2B, CHN1, KCNJ9, ADGRB2
